# Human papillomavirus 152 early protein E7 (gene: E7)

Organism: Homo sapiens
Source: Enrichr library Virus-Host PPI P-HIPSTer 2020
Set type: human proteins that interact, or are predicted to interact, with a virus or viral protein
Resource: http://phipster.org/

Genes (54):
APP, ARHGEF4, B2M, BRCA1, CD1C, CD8A, CSNK2A1, DPPA5, EGFR, ELAVL1, ESR1, EZR, FCGRT, FN1, GRB2, HLA-B, HLA-C, HNRNPK, IGF2BP1, IGF2BP2, IGF2BP3, ITGA4, LILRB1, MSN, OOEP,
PCBP1, PCBP2, PFAS, RAD23B, RB1, RBL1, RBL2, SFN, SMAD3, SQSTM1, SRC, STAT1, STAT3, SUMO1, SUMO2, TARS1, TP53, TRIM28, TXN, UBC, UBD, VARS1, VCAM1, YWHAB, YWHAE,
YWHAG, YWHAH, YWHAQ, YWHAZ
